# anaphase-promoting complex binding

Organism: Canis lupus familiaris
Source: Gene Ontology annotations
Aspect: molecular function
Evidence codes: IBA biological aspect of ancestor; IEA electronic annotation

Binding to an anaphase-promoting complex. A ubiquitin ligase complex that degrades mitotic cyclins and anaphase inhibitory protein, thereby triggering sister chromatid separation and exit from mitosis.

Genes annotated directly (2):
- CDC20 (cell division cycle 20): enables, IEA; IBA
- CLSPN (claspin): enables, IBA; IEA

Genes annotated directly: enables, IEA (7):
- PTEN (phosphatase and tensin homolog)
- FBXO5 (F-box protein 5)
- UBE2S (ubiquitin conjugating enzyme E2 S)
- CCNF (cyclin F)
- PLK1 (polo like kinase 1)
- FZR1 (fizzy and cell division cycle 20 related 1)
- CDC20B (cell division cycle 20B)

Identifier: GO:0010997
Synonyms: APC binding
Parent terms: is a protein-containing complex binding
